Relations of Homo sapiens MTIF2 in MSigDB transcription factor motif sets, through Pathway Commons

MTIF2 has its expression controlled by ELK1; ETS1; HNF1A; PAX4; REPIN1.